negative regulation of mitotic cell cycle phase transition (GO:1901991)
Homo sapiens, miEAA, GO Annotations indirect mature

microRNAs (136):
- hsa-miR-548a-3p
- hsa-miR-5582-3p
- hsa-miR-4760-5p
- hsa-miR-193b-5p
- hsa-miR-4728-5p
- hsa-miR-98-5p
- hsa-miR-942-3p
- hsa-miR-6792-3p
- hsa-miR-3174
- hsa-miR-186-5p
- hsa-miR-558
- hsa-miR-3182
- hsa-miR-30d-5p
- hsa-miR-4778-5p
- hsa-miR-7113-5p
- hsa-miR-3977
- hsa-miR-548an
- hsa-miR-5190
- hsa-miR-6809-3p
- hsa-miR-30a-3p
- hsa-miR-182-5p
- hsa-miR-145-3p
- hsa-miR-6752-3p
- hsa-miR-582-5p
- hsa-miR-376a-5p
- hsa-miR-498-5p
- hsa-miR-4685-5p
- hsa-miR-26b-5p
- hsa-miR-5692c
- hsa-miR-6732-5p
- hsa-miR-4297
- hsa-miR-4720-3p
- hsa-miR-548e-3p
- hsa-miR-548g-3p
- hsa-miR-33a-3p
- hsa-miR-3944-5p
- hsa-miR-30e-5p
- hsa-miR-6833-3p
- hsa-miR-4504
- hsa-miR-3140-3p
- hsa-miR-4441
- hsa-miR-30d-3p
- hsa-miR-6504-3p
- hsa-miR-3157-5p
- hsa-miR-4781-5p
- hsa-miR-100-3p
- hsa-miR-124-3p
- hsa-miR-335-3p
- hsa-miR-208b-5p
- hsa-miR-4691-5p
- hsa-miR-3160-3p
- hsa-miR-4768-5p
- hsa-miR-548av-3p
- hsa-miR-6734-3p
- hsa-miR-6756-3p
- hsa-miR-1321
- hsa-miR-101-3p
- hsa-miR-3148
- hsa-miR-142-3p
- hsa-miR-144-3p
- hsa-miR-7162-5p
- hsa-miR-6083
- hsa-miR-3074-5p
- hsa-miR-1271-5p
- hsa-miR-181b-5p
- hsa-miR-6785-5p
- hsa-miR-216a-3p
- hsa-miR-4704-3p
- hsa-miR-516b-3p
- hsa-miR-181d-5p
- hsa-let-7a-5p
- hsa-miR-7113-3p
- hsa-miR-208a-5p
- hsa-miR-30c-5p
- hsa-miR-27a-3p
- hsa-miR-4739
- hsa-miR-96-5p
- hsa-miR-581
- hsa-miR-495-5p
- hsa-miR-30e-3p
- hsa-miR-382-5p
- hsa-miR-548f-3p
- hsa-miR-6754-5p
- hsa-miR-3674
- hsa-miR-4270
- hsa-miR-103a-2-5p
- hsa-miR-4717-3p
- hsa-miR-7852-3p
- hsa-miR-4753-3p
- hsa-miR-3667-3p
- hsa-miR-4756-5p
- hsa-miR-548az-3p
- hsa-miR-149-3p
- hsa-miR-656-3p
- hsa-miR-3185
- hsa-miR-516a-3p
- hsa-miR-3686
- hsa-miR-335-5p
- hsa-miR-4487
- hsa-miR-506-3p
- hsa-miR-375-3p
- hsa-miR-548at-5p
- hsa-miR-181a-5p
- hsa-miR-183-5p
- hsa-miR-6749-3p
- hsa-miR-6883-5p
- hsa-miR-6073
- hsa-miR-671-5p
- hsa-miR-5692b
- hsa-miR-128-3p
- hsa-miR-3910
- hsa-miR-1277-5p
- hsa-miR-5589-3p
- hsa-miR-548ar-3p
- hsa-miR-921
- hsa-miR-5581-5p
- hsa-miR-2355-5p
- hsa-miR-27b-3p
- hsa-miR-6507-5p
- hsa-miR-18a-5p
- hsa-miR-30b-5p
- hsa-miR-3681-3p
- hsa-miR-6499-3p
- hsa-miR-3614-3p
- hsa-miR-423-5p
- hsa-miR-6868-3p
- hsa-miR-8061
- hsa-miR-181c-5p
- hsa-miR-6837-5p
- hsa-miR-4709-3p
- hsa-miR-6793-3p
- hsa-miR-30a-5p
- hsa-miR-6832-3p
- hsa-miR-8070
- hsa-miR-421
- hsa-miR-624-3p
